Gene list: nasal squamous cell carcinoma cell line
Species: Homo sapiens
Database: Harmonizome dataset TISSUES Text-mining Tissue Protein Expression Evidence Scores
Set type: tissue
Association: protein-tissue associations from automated text-mining of biomedical literature
Measurement: association by text-mining

Genes (35):
- ASS1 (argininosuccinate synthase 1)
- S100A2 (S100 calcium binding protein A2)
- PTK2 (protein tyrosine kinase 2)
- FPR3 (formyl peptide receptor 3)
- IL17C (interleukin 17C)
- FPR2 (formyl peptide receptor 2)
- AKR1C3 (aldo-keto reductase family 1 member C3)
- FPR1 (formyl peptide receptor 1)
- MUC5B (mucin 5B, oligomeric mucus/gel-forming)
- HNMT (histamine N-methyltransferase)
- SRSF1 (serine and arginine rich splicing factor 1)
- MUC4 (mucin 4, cell surface associated)
- ADORA2A (adenosine A2a receptor)
- TJP1 (tight junction protein 1)
- STK11 (serine/threonine kinase 11)
- GAPDH (glyceraldehyde-3-phosphate dehydrogenase)
- TSKU (tsukushi, small leucine rich proteoglycan)
- LGALS7 (galectin 7)
- IL13 (interleukin 13)
- CLDN1 (claudin 1)
- SP1 (Sp1 transcription factor)
- CLDN7 (claudin 7)
- GLB1 (galactosidase beta 1)
- AGER (advanced glycosylation end-product specific receptor)
- TRIM37 (tripartite motif containing 37)
- KRT18 (keratin 18)
- LGALS3 (galectin 3)
- TGFB1 (transforming growth factor beta 1)
- MUC2 (mucin 2, oligomeric mucus/gel-forming)
- FN1 (fibronectin 1)
- PTGS2 (prostaglandin-endoperoxide synthase 2)
- TP53 (tumor protein p53)
- LEPR (leptin receptor)
- IGF2 (insulin like growth factor 2)
- MUC1 (mucin 1, cell surface associated)
